PMC2837947__F2
Homo sapiens, Harmonizome dataset PFOCR Pathway Figure Associations 2024

Disruption of metabolic pathways involved in fat pad mass trait in mouse models of the candidate genes (Pathway Figure Optical Character Recognition, )

Study: PMC2837947
Link: https://pfocr.wikipathways.org/figures/PMC2837947__F2.html
Set type: pathway
Association: protein-pathway associations extracted from figures in published literature
Measurement: association by literature curation

Genes (9):
ZFP90 GAS7 C3AR1 GPX3 TG LACTB TGFBR2 LPL ME1
